Disease: autosomal recessive intellectual developmental disorder 54
Species: Mus musculus
Database: Alliance of Genome Resources disease annotations
Description: An autosomal recessive intellectual developmental disorder that has material basis in homozygous mutation in the TNIK gene on chromosome 3q26.
Identifier: DOID:0081216
Synonyms: intellectual developmental disorder 54; INTELLECTUAL DISABILITY, AUTOSOMAL RECESSIVE 54; Mental Retardation, Autosomal Recessive 54; MRT54; TNIK-RELATED CONDITION; TNK1-RELATED CONDITION
Parent terms: is a autosomal recessive intellectual developmental disorder
Evidence codes: IEA electronic annotation

Associated genes (1):
- Tnik (TRAF2 and NCK interacting kinase): implicated via orthology, IEA based on TNIK (Hsa)
